ND4L
Homo sapiens, miEAA, miRTarBase mature

microRNAs (4):
- hsa-let-7b-5p
- hsa-let-7c-5p
- hsa-miR-15a-3p
- hsa-miR-196a-5p
